# PMC4965740 F8

Organism: Homo sapiens
Source: Enrichr library PFOCR Pathways 2023
Set type: genes read from a pathway figure of a published paper
Resource: https://pfocr.wikipathways.org/

Genes (49):
- AKT1 (AKT serine/threonine kinase 1)
- APP (amyloid beta precursor protein)
- ASCL1 (achaete-scute family bHLH transcription factor 1)
- BLOC1S1 (biogenesis of lysosomal organelles complex 1 subunit 1)
- CCN3 (cellular communication network factor 3)
- CNTN1 (contactin 1)
- DLL1 (delta like canonical Notch ligand 1)
- DLL3 (delta like canonical Notch ligand 3)
- DLL4 (delta like canonical Notch ligand 4)
- DTX1 (deltex E3 ubiquitin ligase 1)
- EP300 (EP300 lysine acetyltransferase)
- FBXW7 (F-box and WD repeat domain containing 7)
- FHL1 (four and a half LIM domains 1)
- GSK3B (glycogen synthase kinase 3 beta)
- HDAC2 (histone deacetylase 2)
- HES1 (hes family bHLH transcription factor 1)
- HES5 (hes family bHLH transcription factor 5)
- HES6 (hes family bHLH transcription factor 6)
- HEY2 (hes related family bHLH transcription factor with YRPW motif 2)
- ITCH (itchy E3 ubiquitin protein ligase)
- JAG1 (jagged canonical Notch ligand 1)
- JAG2 (jagged canonical Notch ligand 2)
- JAK2 (Janus kinase 2)
- LCK (LCK proto-oncogene, Src family tyrosine kinase)
- LEF1 (lymphoid enhancer binding factor 1)
- MAGEA1 (MAGE family member A1)
- MAML2 (mastermind like transcriptional coactivator 2)
- MAML3 (mastermind like transcriptional coactivator 3)
- NFKB1 (nuclear factor kappa B subunit 1)
- NOTCH1 (notch receptor 1)
- NOTCH2 (notch receptor 2)
- NOTCH3 (notch receptor 3)
- NUMB (NUMB endocytic adaptor protein)
- PIK3R1 (phosphoinositide-3-kinase regulatory subunit 1)
- PIK3R2 (phosphoinositide-3-kinase regulatory subunit 2)
- PSEN1 (presenilin 1)
- PSEN2 (presenilin 2)
- RBPJ (recombination signal binding protein for immunoglobulin kappa J region)
- SAP30 (Sin3A associated protein 30)
- SIN3A (SIN3 transcription regulator family member A)
- SKP2 (S-phase kinase associated protein 2)
- SMAD1 (SMAD family member 1)
- SMAD3 (SMAD family member 3)
- SNW1 (SNW domain containing 1)
- SPEN (spen family transcriptional repressor)
- STAT3 (signal transducer and activator of transcription 3)
- TCF3 (transcription factor 3)
- WDR12 (WD repeat domain 12)
- YY1 (YY1 transcription factor)

Study: PMC4965740
